Organism: Danio rerio
Source: Alliance of Genome Resources curated wild-type expression
Aspect: zebrafish anatomy

Genes expressed here (1):
- adra2a (adrenoceptor alpha 2A): (Adult, immunohistochemistry) PMID:18300261

Further genes annotated to more specific terms (3):
- ghsra (growth hormone secretagogue receptor a)
- ghsrb (growth hormone secretagogue receptor b)
- mpz (myelin protein zero)

Structure: tecto-bulbar tract
Identifier: ZFA:0000446
Parent terms: is a brainstem and spinal white matter
Child terms with annotated genes: uncrossed tecto-bulbar tract (1); crossed tecto-bulbar tract (3)
